Gene list: NSA1
Species: Saccharomyces cerevisiae
Database: YeastEnrichr library PPI Hubs BioGRID 2018
Set type: interaction partners of the named gene

Genes (85):
ASK10, BRX1, BUD20, CIC1, CRM1, DBP10, DBP9, DHH1, DNL4, DRS1, EBP2, ERB1, EST1, FPR4, GLC7, HAS1, HRK1, HRR25, LAS1, LOC1, MAK11, MAK16, MAK21, MAK5, MMS22,
MRT4, NIP7, NOC2, NOC3, NOC4, NOG1, NOP15, NOP16, NOP2, NOP58, NOP7, NOP9, NSA1, NSA2, NUG1, ORC1, PMS1, PUF6, RDR1, RIX7, RLP24, RLP7, RPC82, RPF1, RPF2,
RPL16A, RPL17A, RPL17B, RPL1A, RPL1B, RPL3, RPL35A, RPL37A, RPL37B, RPL4A, RPL4B, RPL5, RPL7A, RPL8A, RPL8B, RPP0, RRP1, RRP14, RRP15, RRP17, RRP5, RSA4, RVB1, SBP1, SPB1,
SPB4, SPT5, SSB2, SSF1, SSF2, TIF6, TRM1, ULP2, VAM6, YTM1
